DPF2 (double PHD fingers 2) (part 2 of 4)
Homo sapiens, TFLink, small- and large-scale evidence

Targets, continued:
E2F4, E2F5, E2F6, E2F7, E2F8, E4F1, EAF1, EAF2, EAPP, EARS2, EBAG9, EBF1, EBF4, EBI3, EBNA1BP2, EBP, EBPL, ECD, ECE1, ECE2, ECH1, ECHDC1, ECHDC2, ECHDC3, ECHS1,
ECI1, ECI2, ECM1, ECPAS, ECSIT, ECT2, EDARADD, EDC4, EDDM3A, EDEM1, EDEM2, EDEM3, EDF1, EDN1, EDN2, EDRF1, EEA1, EED, EEF1A1, EEF1A2, EEF1AKMT1, EEF1AKMT2, EEF1AKMT3, EEF1AKMT4, EEF1AKMT4-ECE2,
EEF1B2, EEF1D, EEF1E1, EEF1E1-BLOC1S5, EEF1G, EEF2, EEF2K, EEF2KMT, EEFSEC, EEIG1, EEIG2, EEPD1, EFCAB10, EFCAB11, EFCAB12, EFCAB13, EFCAB14, EFCAB5, EFCAB6, EFCAB7, EFCAB9, EFCC1, EFEMP2, EFHB, EFHC1,
EFHC2, EFHD1, EFHD2, EFL1, EFNA1, EFNA3, EFNA4, EFNA5, EFNB1, EFNB2, EFNB3, EFR3A, EFR3B, EFTUD2, EGF, EGFL7, EGLN1, EGLN2, EGLN3, EGR1, EGR2, EGR3, EGR4, EHBP1, EHBP1L1,
EHD1, EHD2, EHD3, EHD4, EHF, EHHADH, EHMT1, EHMT2, EI24, EID1, EID2, EID2B, EID3, EIF1, EIF1AD, EIF1AX, EIF1AY, EIF1B, EIF2A, EIF2AK1, EIF2AK2, EIF2AK3, EIF2AK4, EIF2B1, EIF2B2,
EIF2B3, EIF2B4, EIF2B5, EIF2D, EIF2S1, EIF2S2, EIF2S3, EIF3A, EIF3B, EIF3D, EIF3E, EIF3F, EIF3G, EIF3H, EIF3I, EIF3J, EIF3K, EIF3L, EIF3M, EIF4A1, EIF4A2, EIF4A3, EIF4B, EIF4E, EIF4E1B,
EIF4E2, EIF4E3, EIF4EBP1, EIF4EBP2, EIF4EBP3, EIF4ENIF1, EIF4G1, EIF4G2, EIF4G3, EIF4H, EIF5, EIF5A, EIF5A2, EIF5B, EIF6, EIPR1, ELAC1, ELAC2, ELANE, ELAPOR1, ELAPOR2, ELAVL1, ELAVL3, ELAVL4, ELF1,
ELF2, ELF3, ELF4, ELF5, ELFN2, ELK1, ELK3, ELK4, ELL, ELL2, ELL3, ELMO1, ELMO2, ELMOD2, ELMOD3, ELN, ELOA, ELOB, ELOC, ELOF1, ELOVL1, ELOVL2, ELOVL3, ELOVL5, ELOVL6,
ELOVL7, ELP1, ELP2, ELP3, ELP4, ELP5, ELP6, ELSPBP1, EMB, EMC1, EMC10, EMC2, EMC3, EMC4, EMC6, EMC7, EMC8, EMC9, EMD, EME1, EME2, EMG1, EMID1, EMILIN1, EMILIN2,
EML1, EML2, EML3, EML4, EML5, EML6, EMP1, EMP2, EMP3, EMSY, EMX1, EMX2, EN1, EN2, ENAH, ENAM, ENC1, ENDOD1, ENDOG, ENDOU, ENDOV, ENG, ENGASE, ENHO, ENKD1,
ENKUR, ENO1, ENO2, ENO3, ENOPH1, ENOSF1, ENOX2, ENPP1, ENPP2, ENPP3, ENSA, ENTHD1, ENTPD2, ENTPD3, ENTPD4, ENTPD5, ENTPD6, ENTPD7, ENTPD8, ENTR1, ENTREP2, ENTREP3, ENY2, EOGT, EOLA1,
EOLA2, EOMES, EP300, EP400, EP400P1, EPAS1, EPB41, EPB41L1, EPB41L2, EPB41L3, EPB41L4A, EPB41L4B, EPB41L5, EPB42, EPC1, EPC2, EPCAM, EPDR1, EPG5, EPHA1, EPHA10, EPHA2, EPHA4, EPHA5, EPHA7,
EPHB1, EPHB2, EPHB3, EPHB4, EPHB6, EPHX1, EPHX2, EPHX3, EPM2A, EPM2AIP1, EPN1, EPN2, EPN3, EPO, EPOP, EPOR, EPPK1, EPRS1, EPS15, EPS15L1, EPS8, EPS8L1, EPS8L2, EPSTI1, ERAL1,
ERAP1, ERAP2, ERBB2, ERBB3, ERBB4, ERBIN, ERC1, ERCC1, ERCC2, ERCC3, ERCC4, ERCC5, ERCC6, ERCC6L, ERCC6L2, EREG, ERF, ERFE, ERFL, ERG28, ERGIC1, ERGIC2, ERGIC3, ERH, ERI1,
ERI2, ERI3, ERICH1, ERICH6, ERLEC1, ERLIN1, ERLIN2, ERLN, ERMAP, ERMARD, ERMP1, ERN1, ERN2, ERO1A, ERO1B, ERP29, ERP44, ERRFI1, ERV3-1, ERVFRD-1, ERVK3-1, ERVW-1, ESAM, ESCO1, ESCO2,
ESD, ESF1, ESPL1, ESPN, ESPNL, ESR1, ESR2, ESRP1, ESRP2, ESRRA, ESRRB, ESS2, ESYT1, ESYT2, ESYT3, ETAA1, ETF1, ETFA, ETFB, ETFBKMT, ETFDH, ETFRF1, ETHE1, ETNK1, ETNK2,
ETNPPL, ETS1, ETS2, ETV1, ETV2, ETV3, ETV3L, ETV4, ETV5, ETV6, EVA1B, EVA1C, EVC, EVI2A, EVI2B, EVI5, EVI5L, EVL, EVPL, EVPLL, EWSR1, EXD1, EXD2, EXD3, EXO1,
EXO5, EXOC1, EXOC1L, EXOC2, EXOC3, EXOC3L1, EXOC3L2, EXOC3L4, EXOC4, EXOC5, EXOC6, EXOC6B, EXOC7, EXOC8, EXOG, EXOSC1, EXOSC10, EXOSC3, EXOSC4, EXOSC6, EXOSC7, EXOSC8, EXOSC9, EXPH5, EXT1,
EXT2, EXTL1, EXTL2, EXTL3, EYA3, EYS, EZH1, EZH2, EZR, F11R, F12, F13A1, F2R, F2RL2, F2RL3, F3, F7, F8, FA2H, FAABTP, FAAH, FAAH2, FAAP100, FAAP20, FAAP24,
FABP3, FABP5, FADD, FADS1, FADS2, FADS3, FAF1, FAF2, FAH, FAHD1, FAHD2A, FAIM, FAM107B, FAM110A, FAM110B, FAM111A, FAM114A1, FAM114A2, FAM117A, FAM117B, FAM120A, FAM120AOS, FAM120B, FAM120C, FAM124A,
FAM124B, FAM131A, FAM131B, FAM133B, FAM135A, FAM13A, FAM13B, FAM149B1, FAM151B, FAM156A, FAM161A, FAM161B, FAM162A, FAM162B, FAM167A, FAM168A, FAM168B, FAM169A, FAM171A1, FAM171A2, FAM171B, FAM174B, FAM174C, FAM177A1, FAM177B,
FAM178B, FAM184A, FAM186B, FAM187A, FAM193A, FAM193B, FAM199X, FAM204A, FAM20A, FAM20B, FAM20C, FAM216A, FAM216B, FAM217B, FAM218A, FAM219A, FAM219B, FAM220A, FAM221A, FAM221B, FAM222A, FAM222B, FAM227A, FAM227B, FAM228B,
FAM229A, FAM229B, FAM234A, FAM234B, FAM241A, FAM241B, FAM24B, FAM3A, FAM3C, FAM3D, FAM43A, FAM47E, FAM50A, FAM53A, FAM53B, FAM53C, FAM76A, FAM76B, FAM78A, FAM78B, FAM81B, FAM86B1, FAM86C1P, FAM89A, FAM89B,
FAM8A1, FAM91A1, FAN1, FANCA, FANCB, FANCC, FANCD2, FANCD2OS, FANCE, FANCG, FANCI, FANCL, FANCM, FANK1, FAR1, FAR2, FARP1, FARP2, FARS2, FARSA, FAS, FASLG, FASN, FASTK, FASTKD1,
FASTKD2, FASTKD3, FASTKD4, FASTKD5, FAT1, FAT2, FAU, FAXDC2, FBF1, FBH1, FBL, FBLIM1, FBLL1, FBLN1, FBLN2, FBN3, FBP1, FBRS, FBRSL1, FBXL12, FBXL13, FBXL14, FBXL16, FBXL17, FBXL18,
FBXL19, FBXL2, FBXL20, FBXL3, FBXL4, FBXL5, FBXL6, FBXL7, FBXL8, FBXL9P, FBXO10, FBXO11, FBXO15, FBXO16, FBXO17, FBXO2, FBXO21, FBXO22, FBXO24, FBXO25, FBXO27, FBXO28, FBXO3, FBXO30, FBXO31,
FBXO32, FBXO33, FBXO34, FBXO36, FBXO38, FBXO4, FBXO41, FBXO42, FBXO43, FBXO44, FBXO45, FBXO46, FBXO48, FBXO5, FBXO6, FBXO7, FBXO8, FBXO9, FBXW11, FBXW2, FBXW4, FBXW5, FBXW7, FBXW8, FBXW9,
FCAMR, FCER1G, FCER2, FCGR1A, FCGR1BP, FCGR2A, FCGR3A, FCGRT, FCHO1, FCHO2, FCHSD2, FCMR, FCN1, FCRL1, FCRL2, FCRL4, FCRL5, FCRL6, FCRLA, FCRLB, FCSK, FDFT1, FDPS, FDX1, FDX2,
FDXACB1, FDXR, FECH, FEM1B, FEM1C, FEN1, FER, FERMT1, FERMT2, FERMT3, FERRY3, FES, FEV, FEZ1, FEZ2, FFAR2, FFAR3, FFAR4, FGD1, FGD2, FGD4, FGD5, FGD6, FGF1, FGF11,
FGF13, FGF14, FGF18, FGF2, FGF21, FGF22, FGF5, FGF7, FGF8, FGF9, FGFBP2, FGFBP3, FGFR1, FGFR1OP2, FGFR2, FGFR3, FGFR4, FGFRL1, FGGY, FGL1, FGL2, FGR, FH, FHAD1, FHDC1,
FHIP1A, FHIP1B, FHIP2A, FHIP2B, FHIT, FHL1, FHL2, FHL3, FHOD1, FIBCD1, FIBP, FICD, FIG4, FIGNL1, FILIP1L, FIMP1, FIP1L1, FIS1, FITM2, FIZ1, FJX1, FKBP10, FKBP14, FKBP15, FKBP1A,
FKBP1B, FKBP2, FKBP3, FKBP4, FKBP5, FKBP7, FKBP8, FKBP9, FKBPL, FKRP, FKSG49, FKSG62, FKTN, FLACC1, FLAD1, FLCN, FLI1, FLII, FLNA, FLNB, FLNC, FLOT1, FLOT2, FLT1, FLT3,
FLT3LG, FLT4, FLVCR1, FLVCR2, FLYWCH1, FLYWCH2, FMC1, FMN1, FMN2, FMNL1, FMNL2, FMNL3, FMO5, FMR1, FN1, FN3K, FN3KRP, FNBP1, FNBP1L, FNBP4, FNDC1, FNDC11, FNDC3A, FNDC3B, FNDC4,
FNDC5, FNDC7, FNDC8, FNIP1, FNIP2, FNTA, FNTB, FOCAD, FOLR1, FOLR2, FOLR3, FOS, FOSB, FOSL1, FOSL2, FOXA1, FOXA3, FOXC1, FOXD1, FOXD3, FOXG1, FOXH1, FOXJ2, FOXJ3, FOXK1,
FOXK2, FOXL1, FOXL2, FOXL2NB, FOXM1, FOXN2, FOXN3, FOXN4, FOXO1, FOXO3, FOXO4, FOXO6, FOXP1, FOXP2, FOXP4, FOXRED1, FOXRED2, FOXS1, FPGS, FPGT, FPR1, FPR2, FPR3, FRA10AC1, FRAT1,
FRAT2, FREM2, FREY1, FRG1, FRMD4A, FRMD4B, FRMD5, FRMD6, FRMD8, FRMPD1, FRRS1, FRS2, FRS3, FRY, FRYL, FSAF1, FSBP, FSCN1, FSCN3, FSD1, FSD1L, FSD2, FSIP1, FSIP2, FST,
FSTL3, FSTL4, FSTL5, FTCD, FTCDNL1, FTH1, FTL, FTO, FTSJ1, FTSJ3, FUBP1, FUBP3, FUCA1, FUCA2, FUNDC1, FUNDC2, FUOM, FURIN, FUS, FUT1, FUT2, FUT3, FUT4, FUT5, FUT6,
FUT8, FUZ, FXN, FXR1, FXR2, FXYD1, FXYD2, FXYD3, FXYD5, FXYD6, FXYD7, FYB1, FYCO1, FYN, FYRD1, FYTTD1, FZD1, FZD2, FZD4, FZD5, FZD6, FZD7, FZD8, FZD9, FZR1,
G0S2, G2E3, G3BP1, G3BP2, G6PC3, G6PD, GAA, GAB1, GAB2, GAB3, GABARAP, GABARAPL1, GABARAPL2, GABBR1, GABBR2, GABPA, GABPB1, GABPB2, GABRE, GABRP, GABRQ, GABRR1, GABRR2, GAD1, GADD45A,
GADD45B, GADD45G, GADD45GIP1, GAK, GAL3ST4, GALC, GALE, GALK1, GALK2, GALM, GALNS, GALNT1, GALNT10, GALNT11, GALNT12, GALNT16, GALNT17, GALNT18, GALNT2, GALNT3, GALNT4, GALNT5, GALNT7, GALNT9, GALNTL5,
GALP, GALT, GAMT, GAN, GANAB, GANC, GAPDH, GAPDHS, GAPT, GAPVD1, GAR1, GAREM1, GAREM2, GARIN1B, GARIN2, GARIN5A, GARNL3, GARRE1, GARS1, GART, GAS2, GAS2L1, GAS2L2, GAS2L3, GAS6,
GAS7, GAST, GATA1, GATA2, GATA3, GATA6, GATAD1, GATAD2A, GATAD2B, GATB, GATC, GATD1, GATM, GBA1, GBA2, GBE1, GBF1, GBGT1, GBP2, GBP3, GBP4, GBP5, GBX1, GCA, GCAT,
GCC1, GCC2, GCDH, GCFC2, GCH1, GCHFR, GCK, GCKR, GCLC, GCLM, GCN1, GCNT1, GCNT2, GCSAM, GCSAML, GCSH, GDA, GDAP1, GDAP2, GDE1, GDF1, GDF11, GDF15, GDF2, GDF5,
GDF6, GDF9, GDI1, GDI2, GDPD1, GDPD3, GDPD4, GDPD5, GDPGP1, GEM, GEMIN2, GEMIN4, GEMIN5, GEMIN6, GEMIN7, GEMIN8, GEN1, GET1, GET3, GET4, GFAP, GFER, GFI1, GFI1B, GFM1,
GFM2, GFOD1, GFOD2, GFPT1, GFPT2, GFRA2, GFRA3, GFUS, GFY, GGA1, GGA2, GGA3, GGACT, GGCT, GGCX, GGH, GGN, GGNBP2, GGPS1, GGT1, GGT5, GGT7, GH1, GH2, GHDC,
GHITM, GHRL, GID8, GIGYF1, GIGYF2, GIMAP1, GIMAP1-GIMAP5, GIMAP4, GIMAP5, GIMAP6, GIMAP8, GIMD1, GIN1, GINM1, GINS1, GINS2, GINS3, GINS4, GIP, GIPC1, GIPC2, GIPC3, GIPR, GIT1, GIT2,
GJA3, GJA5, GJB3, GJC1, GJC2, GJC3, GJD4, GK, GK5, GKAP1, GLA, GLB1, GLB1L, GLB1L2, GLCCI1, GLCE, GLDC, GLE1, GLG1, GLI1, GLI2, GLI3, GLI4, GLIPR1, GLIPR1L1,
GLIPR1L2, GLIPR2, GLIS2, GLIS3, GLMP, GLO1, GLOD4, GLRA1, GLRX, GLRX2, GLRX3, GLRX5, GLS, GLS2, GLT8D1, GLT8D2, GLTP, GLTPD2, GLUD1, GLUL, GLYCTK, GLYR1, GM2A, GMCL1, GMDS,
GMEB1, GMEB2, GMFB, GMFG, GMIP, GMNN, GMPPA, GMPPB, GMPR, GMPR2, GMPS, GNA11, GNA12, GNA13, GNA15, GNAI1, GNAI2, GNAI3, GNAL, GNAO1, GNAQ, GNAS, GNAT1, GNAT2, GNAZ,
GNB1, GNB1L, GNB2, GNB4, GNB5, GNE, GNG10, GNG11, GNG2, GNG3, GNG4, GNG5, GNG7, GNG8, GNGT1, GNGT2, GNL1, GNL2, GNL3, GNL3L, GNLY, GNPAT, GNPDA1, GNPDA2, GNPNAT1,
GNPTAB, GNPTG, GNS, GOLGA2, GOLGA3, GOLGA4, GOLGA5, GOLGA7, GOLGA7B, GOLGA8B, GOLGA8M, GOLIM4, GOLM1, GOLM2, GOLPH3, GOLPH3L, GOLT1A, GOLT1B, GON4L, GON7, GOPC, GORAB, GORASP1, GORASP2, GOSR1,
GOSR2, GOT1, GOT1L1, GOT2, GP1BB, GP6, GP9, GPA33, GPAA1, GPALPP1, GPAM, GPANK1, GPAT3, GPAT4, GPATCH1, GPATCH11, GPATCH2, GPATCH2L, GPATCH3, GPATCH4, GPATCH8, GPBAR1, GPBP1, GPBP1L1, GPC1,
GPC2, GPC4, GPC6, GPCPD1, GPD1, GPD1L, GPD2, GPER1, GPHN, GPHRA, GPHRB, GPI, GPIHBP1, GPKOW, GPLD1, GPN1, GPN2, GPN3, GPNMB, GPR101, GPR107, GPR108, GPR132, GPR137, GPR137B,
GPR137C, GPR141, GPR146, GPR148, GPR153, GPR155, GPR156, GPR157, GPR158, GPR160, GPR161, GPR162, GPR17, GPR176, GPR18, GPR180, GPR183, GPR19, GPR20, GPR21, GPR3, GPR32, GPR33, GPR34, GPR35,
GPR37, GPR37L1, GPR39, GPR4, GPR55, GPR62, GPR65, GPR68, GPR78, GPR82, GPR84, GPR85, GPR87, GPRASP3, GPRC5A, GPRC5B, GPRC5C, GPRIN1, GPRIN2, GPS1, GPS2, GPSM1, GPSM2, GPSM3, GPT,
GPT2, GPX1, GPX4, GPX5, GPX8, GRAMD1A, GRAMD1B, GRAMD1C, GRAMD2B, GRAMD4, GRAP2, GRB10, GRB2, GRB7, GREB1, GREB1L, GRHL2, GRHL3, GRHPR, GRID1, GRID2, GRID2IP, GRIFIN, GRIK3, GRIK4,
GRIN1, GRIN2A, GRIN2C, GRIN2D, GRIN3B, GRINA, GRIP1, GRIPAP1, GRK2, GRK3, GRK4, GRK5, GRK6, GRM2, GRM7, GRM8, GRN, GRPEL1, GRPEL2, GRPR, GRSF1, GRTP1, GRWD1, GRXCR2, GSAP,
GSDMA, GSDMB, GSDMC, GSDMD, GSDME, GSE1, GSG1, GSK3A, GSK3B, GSKIP, GSN, GSPT1, GSPT2, GSR, GSS, GSTA4, GSTCD, GSTM1, GSTM2, GSTM4, GSTO1, GSTO2, GSTP1, GSTZ1, GTF2A1,
GTF2A2, GTF2B, GTF2E1, GTF2E2, GTF2F1, GTF2F2, GTF2H1, GTF2H2C, GTF2H3, GTF2H4, GTF2I, GTF2IRD1, GTF3A, GTF3C1, GTF3C2, GTF3C3, GTF3C4, GTF3C5, GTF3C6, GTPBP1, GTPBP10, GTPBP2, GTPBP3, GTPBP4, GTPBP6,
GTPBP8, GTSE1, GTSF1, GTSF1L, GUCA1B, GUCA2A, GUCA2B, GUCD1, GUCY2D, GUF1, GUK1, GULP1, GUSB, GVQW3, GXYLT1, GXYLT2, GYG1, GYPA, GYPB, GYPC, GYPE, GYS1, GZF1, GZMA, GZMK,
GZMM, H1-0, H1-1, H1-10, H1-2, H1-3, H1-4, H1-5, H1-6, H2AC11, H2AC12, H2AC14, H2AC18, H2AC20, H2AC21, H2AC25, H2AC4, H2AC6, H2AC7, H2AX, H2AZ1, H2AZ2, H2BC11, H2BC12, H2BC13,
H2BC14, H2BC15, H2BC17, H2BC18, H2BC21, H2BC26, H2BC4, H2BC5, H2BC9, H3-3A, H3-4, H3C1, H3C15, H4C1, H4C7, H6PD, HAAO, HABP4, HACD1, HACD2, HACD3, HACD4, HACE1, HACL1, HACL2,
HADH, HADHA, HADHB, HAGH, HAGHL, HAL, HAMP, HAP1, HAPLN1, HAPLN3, HAPSTR1, HARBI1, HARS1, HARS2, HAS2, HAS3, HASPIN, HAT1, HAUS1, HAUS2, HAUS3, HAUS4, HAUS5, HAUS6, HAUS7,
HAUS8, HAVCR2, HAX1, HBA1, HBB, HBD, HBE1, HBEGF, HBG1, HBG2, HBM, HBP1, HBQ1, HBS1L, HBZ, HCAR2, HCAR3, HCCS, HCFC1, HCFC1R1, HCFC2, HCK, HCLS1, HCN2, HCN3,
HCRT, HCST, HDAC1, HDAC10, HDAC11, HDAC2, HDAC3, HDAC4, HDAC5, HDAC6, HDAC7, HDAC8, HDAC9, HDDC2, HDDC3, HDGF, HDGFL2, HDGFL3, HDHD2, HDHD3, HDHD5, HDIP1, HDLBP, HEATR1, HEATR3,
HEATR5A, HEATR5B, HEATR6, HEBP1, HEBP2, HECA, HECTD1, HECTD2, HECTD3, HECTD4, HECW1, HECW2, HEG1, HELB, HELLS, HELQ, HELZ, HELZ2, HEMGN, HEMK1, HEMK2, HENMT1, HEPH, HEPHL1, HERC1,
HERC2, HERC3, HERC4, HERC5, HERC6, HERPUD1, HERPUD2, HES1, HES2, HES4, HES6, HES7, HESX1, HEXA, HEXB, HEXD, HEXIM1, HEXIM2, HEY1, HEY2, HEYL, HFE, HFM1, HGD, HGF,
HGFAC, HGH1, HGS, HGSNAT, HHAT, HHATL, HHEX, HHIPL2, HHLA2, HIBADH, HIBCH, HIC1, HID1, HIF1A, HIF1AN, HIGD1A, HIGD2A, HIGD2B, HIKESHI, HILPDA, HINFP, HINT1, HINT2, HINT3, HIP1,
HIP1R, HIPK1, HIPK2, HIPK3, HIRA, HIRIP3, HIVEP1, HIVEP2, HIVEP3, HJURP, HJV, HK1, HK2, HK3, HKDC1, HLA-A, HLA-B, HLA-C, HLA-DMA, HLA-DMB, HLA-F, HLCS, HLTF, HLX, HM13,
HMBOX1, HMBS, HMCES, HMCN1, HMCN2, HMG20A, HMG20B, HMGA1, HMGA2, HMGB1, HMGB2, HMGCL, HMGCR, HMGCS1, HMGN1, HMGN2, HMGN4, HMGN5, HMGXB3, HMGXB4, HMMR, HMOX1, HMOX2, HMX3, HNF1B,
HNF4A, HNF4G, HNMT, HNRNPA0, HNRNPA1, HNRNPA2B1, HNRNPA3, HNRNPAB, HNRNPC, HNRNPD, HNRNPDL, HNRNPF, HNRNPH1, HNRNPH2, HNRNPH3, HNRNPK, HNRNPL, HNRNPLL, HNRNPM, HNRNPR, HNRNPU, HNRNPUL1, HNRNPUL2, HNRNPUL2-BSCL2, HOMER1,
HOMER2, HOMER3, HOMEZ, HOOK2, HOOK3, HOXA1, HOXA10, HOXA11, HOXA3, HOXA5, HOXA6, HOXA7, HOXA9, HOXB2, HOXB3, HOXB4, HOXB5, HOXB6, HOXB7, HOXB9, HOXC10, HOXC13, HOXC4, HOXC5, HOXC6,
HOXC9, HOXD12, HOXD8, HOXD9, HP, HP1BP3, HPCAL1, HPCAL4, HPD, HPDL, HPF1, HPGD, HPN, HPRT1, HPS1, HPS3, HPS4, HPS5, HPS6, HPSE, HPX, HR, HRAS, HRC, HRCT1,
HRH1, HRH2, HRK, HROB, HS1BP3, HS2ST1, HS3ST2, HS3ST3A1, HS3ST3B1, HS3ST4, HS6ST1, HS6ST2, HSBP1L1, HSCB, HSD11B1, HSD11B1L, HSD11B2, HSD17B1, HSD17B10, HSD17B11, HSD17B12, HSD17B14, HSD17B4, HSD17B6, HSD17B7,
HSD17B8, HSD3B7, HSDL1, HSDL2, HSF1, HSF2, HSF2BP, HSF4, HSH2D, HSP90AA1, HSP90AB1, HSP90B1, HSPA13, HSPA1A, HSPA1B, HSPA1L, HSPA2, HSPA4, HSPA4L, HSPA5, HSPA6, HSPA8, HSPA9, HSPB1, HSPB2,
HSPB2-C11orf52, HSPB3, HSPB6, HSPB8, HSPB9, HSPBAP1, HSPBP1, HSPD1, HSPE1, HSPE1-MOB4, HSPG2, HSPH1, HTATIP2, HTATSF1, HTD2, HTR1A, HTR1D, HTR3A, HTR5A, HTR6, HTR7, HTRA2, HTRA4, HTT, HUS1,
HUS1B, HUWE1, HVCN1, HYAL2, HYAL3, HYCC1, HYCC2, HYKK, HYLS1, HYOU1, HYPK, IAH1, IAPP, IARS1, IARS2, IBA57, IBTK, ICA1, ICA1L, ICAM1, ICAM2, ICAM3, ICAM4, ICAM5, ICE1,
ICE2, ICMT, ID1, ID2, ID3, IDE, IDH1, IDH2, IDH3A, IDH3B, IDH3G, IDI1, IDNK, IDO1, IDS, IDUA, IER2, IER3, IER3IP1, IER5, IER5L, IFFO1, IFFO2, IFI16, IFI27L1,
IFI27L2, IFI30, IFI35, IFI6, IFIH1, IFIT1, IFIT2, IFIT3, IFIT5, IFITM1, IFITM10, IFITM2, IFITM3, IFNA14, IFNA2, IFNAR1, IFNAR2, IFNB1, IFNGR1, IFNGR2, IFRD1, IFRD2, IFT122, IFT140, IFT172,
IFT20, IFT25, IFT27, IFT38, IFT43, IFT46, IFT54, IFT56, IFT57, IFT70A, IFT70B, IFT74, IFT80, IFT81, IFT88, IFTAP, IGBP1, IGDCC3, IGDCC4, IGF1, IGF1R, IGF2BP1, IGF2BP2, IGF2BP3, IGF2R,
IGFBP3, IGFBP4, IGFBP6, IGFBP7, IGFL2, IGFL3, IGFL4, IGFLR1, IGHE, IGHJ1, IGHJ2, IGHJ3, IGHMBP2, IGKC, IGKV1OR2-108, IGKV2-30, IGLJ2, IGLJ3, IGLJ5, IGLL1, IGLV1-51, IGLV10-54, IGLV11-55, IGLV3-10, IGLV3-19,
IGLV3-32, IGLV3-9, IGLV6-57, IGLV7-46, IGSF1, IGSF11, IGSF23, IGSF3, IGSF6, IGSF8, IGSF9, IGSF9B, IK, IKBIP, IKBKB, IKBKE, IKBKG, IKZF1, IKZF2, IKZF4, IKZF5, IL10, IL10RA, IL10RB, IL11,
IL11RA, IL12A, IL12B, IL12RB1, IL13RA1, IL15RA, IL16, IL17B, IL17C, IL17D, IL17RA, IL17RC, IL17RD, IL17RE, IL18, IL18BP, IL18R1, IL18RAP, IL19, IL1A, IL1B, IL1R1, IL1R2, IL1RAP, IL1RN,
IL20, IL21R, IL22RA2, IL23A, IL23R, IL24, IL27RA, IL2RB, IL2RG, IL31RA, IL32, IL33R, IL34, IL36RN, IL3RA, IL4, IL40, IL4I1, IL4R, IL5, IL5RA, IL6, IL6R, IL6ST, IL7R,
IL9, IL9R, ILDR2, ILF2, ILF3, ILK, ILKAP, ILRUN, IMMP1L, IMMP2L, IMMT, IMP3, IMP4, IMPA1, IMPA2, IMPACT, IMPDH1, IMPDH2, INA, INAFM1, INAFM2, INAVA, INCA1, INCENP, INF2,
ING1, ING2, ING3, ING4, ING5, INHA, INHBA, INHBE, INIP, INKA1, INKA2, INO80, INO80B, INO80B-WBP1, INO80C, INO80D, INO80E, INPP1, INPP4A, INPP4B, INPP5A, INPP5B, INPP5D, INPP5E, INPP5F,
INPP5J, INPP5K, INPPL1, INSIG1, INSIG2, INSL4, INSM2, INSR, INSRR, INSYN1, INSYN2A, INSYN2B, INTS1, INTS10, INTS11, INTS12, INTS13, INTS14, INTS15, INTS2, INTS3, INTS4, INTS5, INTS6, INTS6L,
INTS7, INTS8, INTS9, INTU, INVS, IP6K1, IP6K2, IPCEF1, IPMK, IPO11, IPO13, IPO4, IPO5, IPO7, IPO8, IPO9, IPPK, IQANK1, IQCB1, IQCC, IQCE, IQCF2, IQCH, IQCK, IQCM,
IQCN, IQGAP1, IQGAP2, IQGAP3, IQSEC1, IQSEC2, IQSEC3, IQUB, IRAG2, IRAK1, IRAK1BP1, IRAK2, IRAK3, IRAK4, IREB2, IRF1, IRF2, IRF2BP1, IRF2BP2, IRF2BPL, IRF3, IRF4, IRF5, IRF6, IRF7,
IRF8, IRF9, IRGM, IRGQ, IRS2, IRX2, IRX3, IRX4, IRX5, ISCA1, ISCA2, ISCU, ISG15, ISG20, ISG20L2, ISL2, ISLR2, ISM1, ISOC1, ISOC2, IST1, ISX, ISY1, ISYNA1, ITCH,
ITFG1, ITFG2, ITGA10, ITGA11, ITGA2, ITGA2B, ITGA3, ITGA4, ITGA5, ITGA6, ITGA7, ITGA9, ITGAE, ITGAL, ITGAM, ITGAV, ITGAX, ITGB1, ITGB1BP1, ITGB1BP2, ITGB2, ITGB3, ITGB3BP, ITGB4, ITGB5,
ITGB6, ITGB7, ITGB8, ITGBL1, ITIH1, ITIH4, ITK, ITLN1, ITM2A, ITM2B, ITM2C, ITPK1, ITPKA, ITPKB, ITPKC, ITPR1, ITPR2, ITPR3, ITPRID2, ITPRIP, ITPRIPL1, ITPRIPL2, ITSN1, ITSN2, IVD,
IVL, IVNS1ABP, IWS1, IZUMO1, IZUMO4, JADE1, JADE2, JADE3, JAG1, JAGN1, JAK1, JAK2, JAK3, JAKMIP1, JAM2, JAML, JARID2, JAZF1, JCAD, JDP2, JHY, JKAMP, JMJD1C, JMJD4, JMJD6,
JMJD8, JMY, JOSD1, JOSD2, JPH1, JPH2, JPH3, JPT1, JPT2, JRK, JRKL, JSRP1, JTB, JUN, JUNB, JUND, JUP, KAAG1, KALRN, KANK1, KANK2, KANK3, KANSL1, KANSL1L, KANSL3,
KANTR, KARS1, KASH5, KAT14, KAT2A, KAT2B, KAT5, KAT6A, KAT6B, KAT7, KAT8, KATNA1, KATNAL1, KATNAL2, KATNB1, KATNBL1, KATNIP, KAZALD1, KAZN, KBTBD2, KBTBD3, KBTBD4, KBTBD6, KBTBD7, KBTBD8,
KCMF1, KCNA10, KCNA7, KCNAB2, KCNAB3, KCNB1, KCNB2, KCNC1, KCNC3, KCNC4, KCND1, KCND3, KCNE1, KCNE2, KCNE3, KCNE5, KCNG3, KCNH1, KCNH2, KCNH3, KCNH4, KCNH5, KCNH7, KCNH8, KCNIP2,
KCNIP3, KCNJ11, KCNJ13, KCNJ14, KCNJ15, KCNJ2, KCNJ4, KCNJ5-AS1, KCNJ6, KCNJ8, KCNK1, KCNK10, KCNK15, KCNK17, KCNK2, KCNK4, KCNK5, KCNK6, KCNK7, KCNMB1, KCNMB3, KCNMB4, KCNN1, KCNN3, KCNN4,
KCNQ1, KCNQ2, KCNQ3, KCNQ4, KCNQ5, KCNRG, KCNS1, KCNS3, KCNT1, KCTD1, KCTD10, KCTD11, KCTD12, KCTD13, KCTD14, KCTD15, KCTD16, KCTD17, KCTD18, KCTD19, KCTD2, KCTD20, KCTD3, KCTD4, KCTD5,
KCTD6, KCTD7, KCTD9, KDELR1, KDELR2, KDELR3, KDF1, KDM1A, KDM1B, KDM2A, KDM2B, KDM3A, KDM3B, KDM4A, KDM4B, KDM4C, KDM4D, KDM5A, KDM5B, KDM5C, KDM6A, KDM6B, KDM7A, KDM8, KDSR,
KEAP1, KEL, KGD4, KHDC1, KHDC4, KHDRBS1, KHDRBS2, KHDRBS3, KHK, KHNYN, KHSRP, KIAA0040, KIAA0232, KIAA0319, KIAA0319L, KIAA0513, KIAA0586, KIAA0753, KIAA0825, KIAA0930, KIAA1143, KIAA1191, KIAA1217, KIAA1328, KIAA1549,
KIAA1586, KIAA1614, KIAA1671, KIAA1958, KIAA2013, KICS2, KIDINS220, KIF11, KIF13A, KIF13B, KIF14, KIF15, KIF16B, KIF17, KIF18A, KIF18B, KIF19, KIF1A, KIF1B, KIF1C, KIF20A, KIF20B, KIF21A, KIF21B, KIF22,
KIF23, KIF26A, KIF26B, KIF27, KIF2A, KIF2C, KIF3A, KIF3B, KIF4A, KIF5A, KIF6, KIF7, KIF9, KIFAP3, KIFBP, KIFC1, KIFC2, KIFC3, KIN, KIR3DX1, KIRREL1, KIRREL2, KIRREL3, KISS1R, KITLG,
KIZ, KL, KLC1, KLC2, KLC4, KLF1, KLF10, KLF11, KLF13, KLF14, KLF15, KLF16, KLF2, KLF3, KLF4, KLF5, KLF6, KLF7, KLF9, KLHDC1, KLHDC10, KLHDC2, KLHDC3, KLHDC4, KLHDC7A,
KLHDC8A, KLHDC8B, KLHDC9, KLHL11, KLHL12, KLHL13, KLHL14, KLHL17, KLHL18, KLHL2, KLHL20, KLHL21, KLHL22, KLHL23, KLHL24, KLHL25, KLHL26, KLHL27, KLHL28, KLHL29, KLHL32, KLHL35, KLHL36, KLHL4, KLHL40,
KLHL41, KLHL42, KLHL5, KLHL6, KLHL7, KLHL8, KLHL9, KLK1, KLK10, KLK12, KLK13, KLK15, KLK2, KLK6, KLK8, KLKB1, KLLN, KLRC2, KLRC4, KLRC4-KLRK1, KLRD1, KLRG1, KLRK1, KMO, KMT2A,
KMT2B, KMT2C, KMT2D, KMT2E, KMT5A, KMT5B, KMT5C, KNCN, KNL1, KNOP1, KNSTRN, KNTC1, KPNA1, KPNA2, KPNA3, KPNA4, KPNA5, KPNA6, KPNA7, KPNB1, KPTN, KRABD2, KRABD3, KRABD4, KRABD5,
KRAS, KRCC1, KREMEN1, KREMEN2, KRI1, KRIT1, KRR1, KRT10, KRT10-AS1, KRT13, KRT15, KRT17, KRT18, KRT19, KRT23, KRT28, KRT3, KRT36, KRT4, KRT5, KRT7, KRT79, KRT8, KRT80, KRT86,
KRTAP10-4, KRTAP10-5, KRTAP10-6, KRTAP12-1, KRTAP12-3, KRTAP2-1, KRTAP2-3, KRTAP2-4, KRTAP21-3, KRTAP3-1, KRTAP5-1, KRTAP5-5, KRTCAP2, KRTCAP3, KRTDAP, KSR1, KSR2, KTI12, KTN1, KXD1, KY, KYAT1, KYAT3, L1CAM, L2HGDH,
L3HYPDH, L3MBTL1, L3MBTL2, L3MBTL3, LACTB, LACTB2, LAD1, LAGE3, LAIR1, LAMA2, LAMA3, LAMA4, LAMA5, LAMB1, LAMB2, LAMB3, LAMB4, LAMC1, LAMC2, LAMP1, LAMP2, LAMP3, LAMTOR1, LAMTOR2, LAMTOR3,
LAMTOR4, LAMTOR5, LANCL1, LANCL2, LAP3, LAPTM4A, LAPTM4B, LAPTM5, LARGE1, LARGE2, LARP1, LARP1B, LARP4, LARP4B, LARP7, LARS1, LARS2, LAS1L, LASP1, LASP1NB, LAT, LAT2, LATS1, LATS2, LAX1,
LBH, LBHD1, LBP, LBR, LBX2, LCA5, LCA5L, LCAT, LCK, LCLAT1, LCMT1, LCMT2, LCN10, LCN12, LCN15, LCN2, LCN6, LCNL1, LCOR, LCORL, LCP1, LCP2, LCTL, LDAF1, LDAH,
LDB1, LDB3, LDHA, LDHB, LDHD, LDLR, LDLRAD3, LDLRAD4, LDLRAP1, LEAP2, LEF1, LEFTY1, LEKR1, LEMD1, LEMD2, LEMD3, LENEP, LENG1, LENG8, LEO1, LEPR, LEPROT, LEPROTL1, LETM1, LETM2,
LETMD1, LFNG, LGALS1, LGALS12, LGALS2, LGALS3, LGALS3BP, LGALS4, LGALS7, LGALS8, LGALS9, LGALS9C, LGALSL, LGI4, LGMN, LGR4, LGR6, LHFPL1, LHFPL2, LHFPL5, LHPP, LHX1, LHX2, LHX4, LHX6,
LIAS, LIF, LIFR, LIG1, LIG3, LIG4, LILRA1, LILRA2, LILRA4, LILRA6, LILRB1, LILRB2, LILRB3, LILRB4, LIMA1, LIMCH1, LIMD1, LIMD2, LIME1, LIMK1, LIMK2, LIMS1, LIMS2, LIN28A, LIN28B,
LIN37, LIN52, LIN54, LIN7B, LIN7C, LIN9, LINC02694, LINC02898, LINC02914, LINC02961, LINC03040, LINGO1, LINS1, LIPA, LIPH, LIPT1, LIPT2, LITAF, LIX1L, LLGL1, LLGL2, LLPH, LMAN1L, LMAN2, LMAN2L,
LMBR1, LMBR1L, LMBRD1, LMBRD2, LMF1, LMF2, LMLN, LMNA, LMNB1, LMNB2, LMNTD2, LMO1, LMO2, LMO4, LMO7, LMOD1, LMTK1, LMTK2, LMTK3, LMX1B, LNP1, LNPEP, LNPK, LNX1, LNX2,
LOC100505841, LOC102723971, LOC102724159, LOC112694756, LOC402624, LOC440313, LOC441493, LOC645967, LOC730098, LONP1, LONP2, LONRF1, LONRF3, LOXHD1, LOXL2, LOXL3, LOXL4, LPAR1, LPAR2, LPAR5, LPCAT1, LPCAT3, LPCAT4, LPGAT1, LPIN1,
LPIN2, LPIN3, LPO, LPP, LPXN, LRAT, LRATD2, LRBA, LRCH1, LRCH3, LRCH4, LRCOL1, LRFN1, LRFN2, LRFN3, LRFN4, LRG1, LRGUK, LRIF1, LRIG1, LRIG2, LRMDA, LRP1, LRP10, LRP11,
LRP12, LRP1B, LRP2BP, LRP3, LRP4, LRP5, LRP5L, LRP6, LRP8, LRPAP1, LRPPRC, LRR1, LRRC1, LRRC10B, LRRC14, LRRC14B, LRRC15, LRRC17, LRRC20, LRRC23, LRRC24, LRRC25, LRRC27, LRRC28, LRRC32,
LRRC36, LRRC37A3, LRRC37B, LRRC3C, LRRC4, LRRC40, LRRC41, LRRC42, LRRC43, LRRC45, LRRC46, LRRC47, LRRC49, LRRC4C, LRRC52, LRRC53, LRRC56, LRRC57, LRRC58, LRRC59, LRRC61, LRRC63, LRRC7, LRRC70, LRRC71,
LRRC74B, LRRC75A, LRRC75B, LRRC8A, LRRC8B, LRRC8C, LRRC8D, LRRC8E, LRRCC1, LRRD1, LRRFIP1, LRRFIP2, LRRIQ3, LRRK1, LRRK2, LRRN4, LRRTM3, LRSAM1, LRTM1, LRTM2, LRTOMT, LRWD1, LSG1, LSM10, LSM11,
LSM12, LSM14A, LSM14B, LSM2, LSM3, LSM4, LSM5, LSM6, LSM7, LSM8, LSMEM1, LSP1, LSR, LSS, LST1, LTA, LTA4H, LTAP1, LTB4R, LTB4R2, LTBP1, LTBP2, LTBP3, LTBP4, LTBR,
LTC4S, LTK, LTN1, LTO1, LTV1, LUC7L, LUC7L2, LUC7L3, LURAP1, LURAP1L, LUZP1, LUZP6, LY6D, LY6E, LY6G5C, LY6G6D, LY6G6E, LY6G6F, LY6K, LY75, LY86, LY9, LY96, LYAR, LYL1,
LYN, LYNX1, LYNX1-SLURP2, LYPD1, LYPD3, LYPD5, LYPLA1, LYPLA2, LYPLAL1, LYRM1, LYRM2, LYRM4, LYRM7, LYRM9, LYSET, LYSMD1, LYSMD3, LYSMD4, LYST, LYVE1, LYZ, LZIC, LZTFL1, LZTR1, LZTS1,
LZTS2, LZTS3, M1AP, M6PR, MAB21L4, MACC1, MACF1, MACIR, MACO1, MACROD1, MACROH2A1, MACROH2A2, MAD1L1, MAD2L1, MAD2L1BP, MAD2L2, MADCAM1, MADD, MAEA, MAEL, MAF1, MAFA, MAFB, MAFF, MAFG,
MAFK, MAGEB2, MAGED2, MAGEF1, MAGI1, MAGI3, MAGIX, MAGOH, MAGOHB, MAIP1, MAJIN, MAK, MAK16, MAL2, MALSU1, MALT1, MAMDC4, MAML1, MAML2, MAML3, MAMLD1, MAMSTR, MAN1A1, MAN1A2, MAN1B1,
MAN1C1, MAN2A1, MAN2A2, MAN2B1, MAN2B2, MAN2C1, MANBA, MANBAL, MANEA, MANEAL, MANF, MANSC1, MANSC4, MAOA, MAP1A, MAP1B, MAP1LC3B, MAP1LC3B2, MAP1S, MAP2, MAP2K1, MAP2K2, MAP2K3, MAP2K4, MAP2K5,
MAP2K6, MAP2K7, MAP3K1, MAP3K10, MAP3K11, MAP3K12, MAP3K13, MAP3K14, MAP3K15, MAP3K2, MAP3K20, MAP3K21, MAP3K3, MAP3K4, MAP3K5, MAP3K6, MAP3K7, MAP3K7CL, MAP3K8, MAP3K9, MAP4, MAP4K1, MAP4K2, MAP4K3, MAP4K4,
MAP4K5, MAP6D1, MAP7, MAP7D1, MAP7D3, MAP9, MAPDA, MAPK1, MAPK10, MAPK11, MAPK12, MAPK13, MAPK14, MAPK15, MAPK1IP1L, MAPK3, MAPK6, MAPK7, MAPK8, MAPK8IP1, MAPK8IP2, MAPK8IP3, MAPK9, MAPKAP1, MAPKAPK2,
MAPKAPK3, MAPKAPK5, MAPKBP1, MAPRE1, MAPRE2, MAPRE3, MAPT, MARCHF1, MARCHF10, MARCHF2, MARCHF3, MARCHF5, MARCHF6, MARCHF7, MARCHF8, MARCHF9, MARCKS, MARCKSL1, MARF1, MARK1, MARK2, MARK3, MARK4, MARS1, MARS2,
MARVELD1, MARVELD2, MASP1, MASP2, MAST1, MAST2, MAST3, MAST4, MASTL, MAT2A, MAT2B, MATCAP1, MATCAP2, MATK, MATN1, MATR3, MAU2, MAVS, MAX, MAZ, MB, MB21D2, MBD1, MBD2, MBD3,
MBD3L1, MBD4, MBD5, MBD6, MBIP, MBL2, MBLAC1, MBLAC2, MBNL1, MBNL2, MBNL3, MBOAT1, MBOAT2, MBOAT4, MBOAT7, MBP, MBTD1, MBTPS1, MBTPS2, MC5R, MCAM, MCAT, MCC, MCCC1, MCCC2,
MCEE, MCEMP1, MCF2L, MCF2L2, MCFD2, MCIDAS, MCL1, MCM10, MCM2, MCM3, MCM3AP, MCM4, MCM5, MCM7, MCM8, MCM9, MCMBP, MCMDC2, MCOLN1, MCOLN2, MCPH1, MCRIP1, MCRIP2, MCRS1, MCTP1,
MCTS1, MCU, MCUB, MCUR1, MDC1, MDFIC, MDGA1, MDGA2, MDH1, MDH1B, MDH2, MDK, MDM2, MDM4, MDN1, MDP1, ME1, ME2, MEA1, MEAF6, MEAK7, MECOM, MECP2, MECR, MED1,
MED10, MED11, MED12, MED12L, MED13, MED13L, MED14, MED15, MED16, MED17, MED18, MED19, MED20, MED21, MED22, MED23, MED24, MED25, MED26, MED28, MED29, MED30, MED31, MED4, MED6,
MED7, MED8, MED9, MEF2A, MEF2B, MEF2C, MEF2D, MEFV, MEGF11, MEGF6, MEGF8, MEGF9, MEI1, MEIG1, MEIKIN, MEIOB, MEIOC, MEIS1, MEIS2, MEIS3, MELK, MELTF, MEMO1, MEN1, MEOX1,
MEOX2, MEPCE, MERTK, MESD, MESP1, MESP2, MET, METAP1, METAP1D, METAP2, METRN, METRNL, METTL1, METTL13, METTL14, METTL15, METTL16, METTL17, METTL18, METTL21A, METTL23, METTL25, METTL25B, METTL26, METTL27,
METTL2A, METTL2B, METTL3, METTL4, METTL5, METTL6, METTL8, METTL9, MEX3A, MEX3B, MEX3C, MEX3D, MFAP1, MFAP3, MFAP3L, MFAP4, MFAP5, MFF, MFGE8, MFHAS1, MFN1, MFN2, MFNG, MFSD1, MFSD11,
MFSD12, MFSD2A, MFSD2B, MFSD6, MFSD8, MGA, MGAM2, MGAT1, MGAT2, MGAT3, MGAT4A, MGAT4B, MGAT5, MGAT5B, MGLL, MGME1, MGMT, MGP, MGRN1, MGST1, MGST2, MGST3, MIA2, MIA3, MIB1,
MIB2, MICAL1, MICAL2, MICAL3, MICALL1, MICALL2, MICB, MICOS10, MICOS10-NBL1, MICOS13, MICU1, MICU2, MICU3, MID1, MID1IP1, MIDEAS, MIDN, MIEF1, MIEF2, MIEN1, MIER1, MIER2, MIF, MIF4GD, MIGA2,
MIIP, MILR1, MIMS1, MIMS2, MINAR1, MINDY1, MINDY2, MINDY3, MINDY4, MINDY4B, MINK1, MINPP1, MIOS, MIP, MIPEP, MIPOL1, MIR1915HG, MIR9-1HG, MIS12, MIS18A, MIS18BP1, MISFA, MISO1, MISP3, MITD1,
MITF, MIX23, MKI67, MKKS, MKLN1, MKNK1, MKNK2, MKRN1, MKRN2, MKRN2OS, MKRN3, MKS1, MKX, MLANA, MLC1, MLEC, MLF1, MLF2, MLH1, MLH3, MLIP, MLKL, MLLT1, MLLT10, MLLT11,
MLLT6, MLPH, MLST8, MLX, MLXIP, MLXIPL, MLYCD, MMAA, MMAB, MMACHC, MMADHC, MMD, MME, MMP10, MMP11, MMP14, MMP15, MMP16, MMP17, MMP19, MMP2, MMP24OS, MMP25, MMP26, MMP28,
MMP8, MMP9, MMRN2, MMS19, MMS22L, MMUT, MNAT1, MND1, MNDA, MNMIP1, MNS1, MNT, MNX1, MOAP1, MOB1A, MOB1B, MOB3A, MOB3B, MOB3C, MOB4, MOCOS, MOCS1, MOCS2, MOCS3, MOGAT3,
MOGS, MOK, MON1A, MON1B, MON2, MORC1, MORC2, MORC3, MORF4L1, MORF4L2, MORN1, MORN2, MORN3, MORN4, MORN5, MOSMO, MOSPD1, MOSPD2, MOSPD3, MOV10, MOV10L1, MPC1, MPC2, MPDU1, MPDZ,
MPEG1, MPG, MPHOSPH10, MPHOSPH6, MPHOSPH8, MPHOSPH9, MPI, MPIG6B, MPLKIP, MPND, MPO, MPP1, MPP2, MPP3, MPP7, MPPE1, MPRIP, MPST, MPV17, MPV17L2, MPZ, MPZL1, MPZL3, MR1, MRAP2
